# axonal fasciculation

Organism: Drosophila melanogaster
Source: Gene Ontology annotations
Aspect: biological process
Evidence codes: IGI genetic interaction; IMP mutant phenotype; TAS traceable author statement

The collection of axons into a bundle of rods, known as a fascicle.

Genes annotated directly (16):
- Con (Connectin): involved in, TAS PMID:10218152
- Fas3 (Fasciclin 3): involved in, TAS PMID:10218152
- Fmr1 (Fragile X messenger ribonucleoprotein 1): involved in, IMP PMID:15964283
- uzip (unzipped): involved in, IMP PMID:21117153
- mmy (mummy): involved in, IMP PMID:16793242
- Fas2 (Fasciclin 2): involved in, TAS PMID:10218152
- SCAR (SCAR): involved in, IMP PMID:11854309
- Nrt (Neurotactin): involved in, IMP PMID:9491984
- CadN (Cadherin-N): involved in, TAS PMID:10218152
- Arp3 (Actin-related protein 3): involved in, IMP PMID:11854309
- Hsc70-4 (Heat shock protein 70 cognate 4): involved in, IMP PMID:9056770
- zfh1 (Zn finger homeodomain 1): involved in, IMP PMID:17702602
- Arpc1 (Actin-related protein 2/3 complex, subunit 1): involved in, IGI with Arp3 PMID:11854309
- WASp (WASp): involved in, IGI with SCAR PMID:11854309
- Rac1 (Rac1): involved in, IMP PMID:15964283
- Dscam1 (Down syndrome cell adhesion molecule 1): involved in, IMP PMID:15339649

Further genes annotated to more specific terms (5):
- Mmp1 (Matrix metalloproteinase 1)
- mid (midline)
- Ptp69D (Protein tyrosine phosphatase 69D)
- Mmp2 (Matrix metalloproteinase 2)
- bchs (blue cheese)

Identifier: GO:0007413
Parent terms: is a neuron recognition; is a neuron projection fasciculation; part of axon development
Child terms with annotated genes: fasciculation of sensory neuron axon (1); fasciculation of motor neuron axon (4)
